SRP68 (Saccharomyces cerevisiae): relations recorded in curated interaction databases

SRP68 interacts with CCT3 (IntAct) [PMID 19536198]; CDC73 (IntAct/BioGRID) [PMID 16554755]; GCN1 (IntAct) [PMID 16429126]; NAB2 (BioGRID) [PMID 19840948]; RPL3 (BioGRID) [PMID 21765803]; SEN1 (IntAct) [PMID 18342605]; SRP14 (IntAct/BioGRID) [PMID 14681587, 16429126, 16554755, 22940862]; SRP54 (IntAct/BioGRID) [PMID 11805826, 14681587, 16429126, 16554755]; SRP72 (IntAct/BioGRID) [PMID 10921896, 14681587, 16429126, 16554755]; SSA1 (IntAct) [PMID 19536198]; SSA2 (IntAct) [PMID 19536198].
SRP68 is in a complex with SRP14 (IntAct) [PMID 1655273, 14681455, 15718142, 15837181]; SRP54 (IntAct) [PMID 1655273, 14681455, 15718142, 15837181]; SRP72 (IntAct) [PMID 1655273, 14681455, 15718142, 15837181].